Organism: Homo sapiens
Source: miEAA, NPInter mature

microRNAs (2):
- hsa-miR-199b-5p
- hsa-miR-361-3p

microRNA set: NONHSAG049177
